Organism: Mus musculus
Source: miEAA, NPInter mature

microRNAs (19):
mmu-miR-124-3p, mmu-miR-133a-3p, mmu-miR-135a-5p, mmu-miR-135b-5p, mmu-miR-142a-3p, mmu-miR-181d-5p, mmu-miR-1898, mmu-miR-1907, mmu-miR-1961, mmu-miR-1968-5p, mmu-miR-1969, mmu-miR-214-3p, mmu-miR-302d-3p, mmu-miR-322-3p, mmu-miR-671-3p, mmu-miR-710, mmu-miR-761, mmu-miR-873a-5p, mmu-miR-98-5p

microRNA set: Rnf185
